pigment cell development
Rattus norvegicus, Gene Ontology annotations

The process whose specific outcome is the progression of a pigment cell over time, from its formation to the mature structure. Cell development does not include the steps involved in committing a cell to a pigment cell fate.

Identifier: GO:0070285
Parent terms: is a cell development; part of pigment cell differentiation
Aspect: biological process
Evidence codes: IEA electronic annotation; ISO sequence orthology

Genes annotated directly (2):
- Adamts20 (ADAM metallopeptidase with thrombospondin type 1 motif, 20): involved in, IEA; ISO
- Adamts9 (ADAM metallopeptidase with thrombospondin type 1 motif, 9): involved in, IEA; ISO
